GO term: piRNA processing
Species: Canis lupus familiaris
Database: Gene Ontology annotations
Description: A process leading to the generation of a functional piRNA. piRNAs (Piwi-associated RNAs) are a class of 24- to 30-nucleotide RNAs derived from repeat or complex DNA sequence elements and processed by a Dicer-independent mechanism.
Identifier: GO:0034587
Synonyms: piRNA biogenesis; PIWI-associated RNA biogenesis; PIWI-associated RNA processing
Parent terms: is a regulatory ncRNA processing
Child terms with annotated genes: secondary piRNA processing (2); primary piRNA processing (1)
Aspect: biological process
Evidence codes: IBA biological aspect of ancestor; IEA electronic annotation

Genes annotated directly (3):
- LOC486307 (piwi-like protein 1): involved in, IBA
- PIWIL4 (piwi like RNA-mediated gene silencing 4): involved in, IBA
- PIWIL1 (piwi like RNA-mediated gene silencing 1): involved in, IBA

Genes annotated directly: involved in, IEA (4):
GPAT2, MAEL, PNLDC1, TDRD9

Genes annotated directly: involved in, IBA; IEA (9):
- EXD1 (exonuclease 3'-5' domain containing 1)
- FKBP6 (FKBP prolyl isomerase family member 6 (inactive))
- HENMT1 (HEN methyltransferase 1)
- PIWIL2 (piwi like RNA-mediated gene silencing 2)
- PLD6 (phospholipase D family member 6)
- TDRD1 (tudor domain containing 1)
- TDRD6 (tudor domain containing 6)
- TDRD7 (tudor domain containing 7)
- TDRKH (tudor and KH domain containing)

Further genes annotated to more specific terms (1):
TDRD12
